# protein phosphatase type 1 complex

Organism: Candida albicans SC5314
Source: Gene Ontology annotations
Aspect: cellular component
Evidence codes: IBA biological aspect of ancestor

A protein complex that possesses magnesium-dependent protein serine/threonine phosphatase (AMD phosphatase) activity, and consists of a catalytic subunit and one or more regulatory subunits that dictates the phosphatase's substrate specificity, function, and activity.

Genes annotated directly (2):
- GAC1 (protein phosphatase regulator): part of, IBA
- GAC2: part of, IBA

Further genes annotated to more specific terms (2):
GLC7 SDS22

Identifier: GO:0000164
Parent terms: is a protein serine/threonine phosphatase complex; part of cytoplasm
Child terms with annotated genes: PTW/PP1 phosphatase complex (2)
